# BL3923 (PPP4C)

Organism: Homo sapiens
Source: Harmonizome dataset NURSA Protein Complexes
Set type: protein complex
Association: protein-protein complex associations by identification of protein in complex recovered using IP-MS
Measurement: protein complex by immuno-precipitation followed by mass spectrometry

Genes (122):
- ACACA (acetyl-CoA carboxylase alpha)
- ACOXL (acyl-CoA oxidase like)
- ACTB (actin beta)
- ACTC1 (actin alpha cardiac muscle 1)
- ALDOA (aldolase, fructose-bisphosphate A)
- ANKLE2 (ankyrin repeat and LEM domain containing 2)
- ANP32A (acidic nuclear phosphoprotein 32 family member A)
- ANXA1 (annexin A1)
- ANXA2 (annexin A2)
- ASMTL (acetylserotonin O-methyltransferase like)
- BORCS5 (BLOC-1 related complex subunit 5)
- C4B (complement C4B (Chido/Rodgers blood group))
- CALML5 (calmodulin like 5)
- CCAR2 (cell cycle and apoptosis regulator 2)
- CCDC6 (coiled-coil domain containing 6)
- CEP350 (centrosomal protein 350)
- CSTA (cystatin A)
- CTTNBP2NL (CTTNBP2 N-terminal like)
- CUL2 (cullin 2)
- DCD (dermcidin)
- DDB1 (damage specific DNA binding protein 1)
- DIDO1 (death inducer-obliterator 1)
- DLAT (dihydrolipoamide S-acetyltransferase)
- DNM2 (dynamin 2)
- DSG1 (desmoglein 1)
- DSP (desmoplakin)
- DYNC1H1 (dynein cytoplasmic 1 heavy chain 1)
- EEF1A1 (eukaryotic translation elongation factor 1 alpha 1)
- EEF1A2 (eukaryotic translation elongation factor 1 alpha 2)
- EIF2S1 (eukaryotic translation initiation factor 2 subunit alpha)
- ELOB (elongin B)
- ELOC (elongin C)
- EPRS1 (glutamyl-prolyl-tRNA synthetase 1)
- FEN1 (flap structure-specific endonuclease 1)
- FLNA (filamin A)
- GAPDH (glyceraldehyde-3-phosphate dehydrogenase)
- H2AC8 (H2A clustered histone 8)
- H2BC10 (H2B clustered histone 10)
- HERC1 (HECT and RLD domain containing E3 ubiquitin protein ligase family member 1)
- HNRNPK (heterogeneous nuclear ribonucleoprotein K)
- HNRNPU (heterogeneous nuclear ribonucleoprotein U)
- HRNR (hornerin)
- HSP90AB1 (heat shock protein 90 alpha family class B member 1)
- HSPA1B (heat shock protein family A (Hsp70) member 1B)
- HSPA1L (heat shock protein family A (Hsp70) member 1 like)
- HSPA5 (heat shock protein family A (Hsp70) member 5)
- HSPA6 (heat shock protein family A (Hsp70) member 6)
- HSPA8 (heat shock protein family A (Hsp70) member 8)
- HSPB1 (heat shock protein family B (small) member 1)
- IARS1 (isoleucyl-tRNA synthetase 1)
- IGBP1 (immunoglobulin binding protein 1)
- IGFBP3 (insulin like growth factor binding protein 3)
- INTS1 (integrator complex subunit 1)
- INTS7 (integrator complex subunit 7)
- JUP (junction plakoglobin)
- KCTD3 (potassium channel tetramerization domain containing 3)
- LDHA (lactate dehydrogenase A)
- LDHB (lactate dehydrogenase B)
- MAD1L1 (mitotic arrest deficient 1 like 1)
- MATR3 (matrin 3)
- MCCC1 (methylcrotonyl-CoA carboxylase subunit 1)
- MCCC2 (methylcrotonyl-CoA carboxylase subunit 2)
- MID1IP1 (MID1 interacting protein 1)
- NACA (nascent polypeptide associated complex subunit alpha)
- NDRG1 (N-myc downstream regulated 1)
- NFX1 (nuclear transcription factor, X-box binding 1)
- NPM1 (nucleophosmin 1)
- NUMA1 (nuclear mitotic apparatus protein 1)
- PCBP1 (poly(rC) binding protein 1)
- PCBP2 (poly(rC) binding protein 2)
- PCCA (propionyl-CoA carboxylase subunit alpha)
- PCCB (propionyl-CoA carboxylase subunit beta)
- PCMT1 (protein-L-isoaspartate (D-aspartate) O-methyltransferase)
- PCNA (proliferating cell nuclear antigen)
- PDCD11 (programmed cell death 11)
- PDHX (pyruvate dehydrogenase complex component X)
- POC5 (POC5 centriolar protein)
- PPME1 (protein phosphatase methylesterase 1)
- PPP2CA (protein phosphatase 2 catalytic subunit alpha)
- PPP2R1A (protein phosphatase 2 scaffold subunit Aalpha)
- PPP2R1B (protein phosphatase 2 scaffold subunit Abeta)
- PPP4C (protein phosphatase 4 catalytic subunit)
- PPP4R1 (protein phosphatase 4 regulatory subunit 1)
- PPP4R2 (protein phosphatase 4 regulatory subunit 2)
- PPP4R3A (protein phosphatase 4 regulatory subunit 3A)
- PPP4R3B (protein phosphatase 4 regulatory subunit 3B)
- PPP6C (protein phosphatase 6 catalytic subunit)
- PRDX1 (peroxiredoxin 1)
- PRDX2 (peroxiredoxin 2)
- PTBP1 (polypyrimidine tract binding protein 1)
- RANBP2 (RAN binding protein 2)
- RFC4 (replication factor C subunit 4)
- RIF1 (replication timing regulatory factor 1)
- RPLP0 (ribosomal protein lateral stalk subunit P0)
- RPS25 (ribosomal protein S25)
- RPS27A (ribosomal protein S27a)
- SEPTIN6 (septin 6)
- SERPINA1 (serpin family A member 1)
- SET (SET nuclear proto-oncogene)
- SHKBP1 (SH3KBP1 binding protein 1)
- SKP1 (S-phase kinase associated protein 1)
- SQSTM1 (sequestosome 1)
- SRP14 (signal recognition particle 14)
- SUB1 (SUB1 regulator of transcription)
- SYNE2 (spectrin repeat containing nuclear envelope protein 2)
- TARDBP (TAR DNA binding protein)
- TCOF1 (treacle ribosome biogenesis factor 1)
- TDRD3 (tudor domain containing 3)
- TOP2A (DNA topoisomerase II alpha)
- TPI1 (triosephosphate isomerase 1)
- TRIM21 (tripartite motif containing 21)
- TUBA1B (tubulin alpha 1b)
- TUBA3E (tubulin alpha 3e)
- TUBAL3 (tubulin alpha like 3)
- TUBB (tubulin beta class I)
- TUBB3 (tubulin beta 3 class III)
- TUBB4B (tubulin beta 4B class IVb)
- TXN (thioredoxin)
- USP9X (ubiquitin specific peptidase 9 X-linked)
- VIM (vimentin)
- XRCC6 (X-ray repair cross complementing 6)
- YWHAG (tyrosine 3-monooxygenase/tryptophan 5-monooxygenase activation protein gamma)
